Gene list: thin WBPhenotype:0000164
Species: Caenorhabditis elegans
Database: WormEnrichr library RNAi Phenotypes WormBase 2018
Set type: genes associated with a phenotype

Genes (206):
skr-1, pbs-6, mrpl-32, clpf-1, lsy-2, atp-1, taf-1, arch-1, spg-7, T28D6.5, elo-3, Y111B2A.1, Y47G6A.14, Y82E9BR.10, dbr-1, his-62, K12H4.5, fat-6, ser-3, pas-3, ndub-7, F21D5.5, unc-59, cpsf-1, clec-41,
syf-1, gfi-2, prp-38, rsr-2, cir-1, clec-119, mec-7, kin-19, C47E8.4, cdt-1, elo-2, tufm-2, ceh-86, arx-4, cyc-1, ifb-1, F21D5.4, adt-2, let-754, dhs-16, elt-2, ubc-12, sftb-2, clec-171, rpb-12,
fat-7, cogc-5, nuo-6, cyl-1, ints-5, mlst-8, csp-2, ril-2, ZK686.3, W05F2.3, mrpl-54, mrps-6, his-7, lpin-1, stt-3, col-35, hmg-4, his-48, tag-267, rheb-1, sams-4, sre-56, C06E4.6, nhr-80, sna-2,
his-66, cdc-5L, R53.4, guk-1, eas-1, W04B5.5, inx-16, clsp-1, F45G2.8, rpl-23A.1, F13C5.2, his-37, mrps-18C, his-65, cbp-2, Y87G2A.1, pas-1, C15A11.2, rhgf-3, rfth-1, dnsn-1, baf-1, asb-2, swsn-1, yju-2,
clec-42, Y69H2.3, itr-1, his-3, plrg-1, let-767, mpk-1, let-70, vha-11, teg-4, pigv-1, cox-6C, prp-6, F23H11.5, unc-15, let-504, frh-1, rbm-22, rnr-1, mep-1, cacn-1, rpb-8, nud-1, sca-1, vha-5,
F21D5.6, Y95D11A.1, uaf-1, slc-25A42, eftu-2, prp-9, hsp-90, sbp-1, atp-5, acy-2, ndub-3, F56F11.4, pars-2, Y47G6A.15, eif-4A3, let-765, clk-2, fah-1, egg-6, Y95D11A.3, sams-5, ints-2, use-1, taf-9, npr-34,
pigt-1, T01H3.2, rps-12, cox-15, C34C12.8, let-522, cytb-5.2, sluh-7, syx-5, Y67A10A.3, his-72, T28D6.6, ncbp-1, rsl-24D1, F25H5.10, E04F6.4, pri-1, spt-5, epc-1, C06G1.1, his-67, lpd-2, vps-28, sams-3, csq-1,
mrpl-55, F37C12.14, pap-1, K09E4.1, egl-43, act-2, iars-2, jun-1, par-6, mrps-33, ceh-91, snrp-200, syf-3, unc-120, F52C6.3, pry-1, R04F11.2, rps-4, acs-1, F25H2.4, cls-1, mrps-18B, eef-2, his-45, let-858,
his-32, K07E1.1, nduf-7, sig-7, cbp-3, eat-6
